Organism: Homo sapiens
Source: ChEA3 tissue library, lymphatic
Content: genes co-expressed with the factor in samples of this tissue

Co-expressed genes (300):
POLR2E, NDUFA11, BABAM1, SLX9, MZT2B, MRPL23, SSNA1, MCRIP1, MICOS13, NDUFA13, CIAO2B, ALKBH7, PEX16, REX1BD, NDUFS3, SURF1, THAP7, MRPL28, SIVA1, CLPP, DOHH, MPND, MRPL21, MRPS34, ERCC1,
MAP2K2, COQ8B, RBM42, ZNF428, EIF3G, ARF5, TRIR, AKR7A2, PTGES2, BRMS1, AURKAIP1, GADD45GIP1, SNRPA, ZNF524, NDUFB7, STX10, SCAND1, TIMM17B, DUT, ARFGAP2, NFKBIL1, MRPL54, JTB, SSU72, BBLN,
ERI3, HINT2, SF3B5, METTL26, ATP5MC2, AIP, POLR2I, NR1H2, RER1, RPL36, MRPL38, DHPS, BLOC1S1, RALY, FBXL15, MRPS26, TMUB1, UBL5, TSSC4, EEFSEC, RPL29, MRPL11, B3GAT3, NDUFB11, PAGR1,
LSM4, RNASEH2C, NDUFAF8, NDUFA2, MRPL4, NAPA, COX6A1, BAX, CYC1, NHP2, MVB12A, NDUFB10, MYPOP, APH1A, UQCRFS1, TPGS1, DUS3L, MRPL34, TBL3, PMF1, ZFTRAF1, MRPL12, LSM7, FPGS, FAU,
MRPL2, SNRPB, CTU2, OXLD1, NT5C, TUSC2, PRSS36, TMEM160, TUBGCP2, COX5B, APRT, STX5, LAMTOR1, RPL8, ELOB, ZNF787, ARMC6, NEDD8, CIB1, ITPA, BTBD2, PRKCSH, ZNF668, PIH1D1, EDF1,
USE1, COX4I1, DNASE2, RNH1, PUF60, ASPSCR1, ELP5, PRMT7, DGCR6L, CHCHD1, IFI27L2, MRPL43, STK16, GTF3C5, PSMD3, RAB11B, NDUFS6, SLC25A11, FDX2, UBAC1, NDUFV1, C19orf25, RPL35, C8orf82, NAA10,
NDUFB8, NDUFA7, POLR3H, EIF3K, DNPH1, PREB, ZNF837, SERF2, CISD3, SGTA, POLD2, ZNHIT2, ABHD14A, TXN2, CD2BP2, FASTK, MED25, OAZ1, HSD17B10, ZNF511, TBCB, GPR137, PPP4C, VPS4A, C16orf86,
CORO1B, FLYWCH2, KPTN, ANTKMT, TRMT112, SMIM7, PHPT1, DPP7, SLC39A3, CDC37, HGH1, RFNG, DYNC2I2, PNKP, TMEM203, RBCK1, POLR2J, C19orf53, MIF, RPL26L1, PSMB4, EMC10, ATG4B, PDAP1, GPANK1,
SUCLG1, ZNHIT1, KYAT1, GPS1, RPS19BP1, RAB5IF, CYBA, ZFYVE19, CLTA, CCS, CDK11B, FAM174C, EIF3F, AKR1A1, WDR18, NDUFS5, SELENOH, GTPBP6, PDCD5, TSR3, THAP8, POLE4, MED29, TAF6L, LAGE3,
HSD11B1L, IGSF8, MRPL41, DDX49, RNF181, SCRN2, PRADC1, PITHD1, QTRT1, NDUFC2, FBXW5, EIF5A, HMG20B, SLC25A5, TEDC1, COPS9, SLC35H1, AP2S1, RPS28, SARS2, NUDT16L1, BNIP1, MRPS24, H2AJ, POLR2L,
ZNF444, HAX1, ZFPL1, ATP5F1E, TBCA, RIC8A, CUEDC2, CCM2, NPM3, IDH2, NUDC, VPS28, XTBD1, HMGCL, PARP10, NTMT1, SSBP4, URM1, PEBP1, CNPPD1, ABHD8, PSMD4, HRAS, UBE2S, GSTO1,
RPS17, SIRT3, SSR2, ARFRP1, COPZ1, DDA1, POP7, TELO2, DRG2, MYDGF, CCDC106, LIN7B, SMARCD2, ECI1, RTRAF, YBEY, INTS11, NAXE, BCAP31, NOC2L, PTPA, FBXL9P, ANAPC2, DCTN3, LSM2

Transcription factor: PIN1 (peptidylprolyl cis/trans isomerase, NIMA-interacting 1)
